Organism: Homo sapiens
Source: miEAA, miRPathDB Reactome mature

microRNAs (4):
- hsa-miR-3154
- hsa-miR-635
- hsa-miR-6770-5p
- hsa-miR-7160-3p

microRNA set: Neurexins and neuroligins
